# Cystic hamartoma of lung and kidney

Organism: Homo sapiens
Source: Enrichr library Rare Diseases AutoRIF ARCHS4 Predictions
Set type: genes associated with a disease
Resource: https://amp.pharm.mssm.edu/geneshot/

Genes (200):
ABL1, AC138969.4, ACACA, ACAP3, ACIN1, AKT1, AKT2, ANAPC2, ANKRD52, AP3D1, ARFGAP1, ARHGAP35, ARID1A, ASXL1, ATN1, ATXN2L, ATXN7L3, BAG6, BAZ2A, BLTP2, BRD2, BTBD2, CABIN1, CAD, CAPN15,
CARM1, CCAR2, CCDC85C, CDC42BPB, CHD3, CHD4, CIC, CICP14, CLUH, CNOT1, CNOT3, CPSF1, CPSF7, CREBBP, CSNK1G2, CTBP1, CUL9, DCAF15, DDX11, DDX17, DHX37, DIDO1, DNM2, DOT1L, DYNC1H1,
EEF2, EHMT1, EIF4G1, EP300, EP400, ESPL1, EXOC7, FBXL19, GAK, GANAB, GATAD2A, GBF1, GCN1, GTF3C1, HCFC1, HDLBP, HECTD4, HERC2, HERC2P2, HIRA, HNRNPL, HNRNPUL1, HTT, HUWE1, ILF3,
INCENP, INPPL1, INTS1, INTS3, KDM2A, KDM3B, KDM5C, KHSRP, KMT2B, KMT2D, LARP1, LDB1, LENG8, LONP1, MAN2C1, MAPK8IP3, MAPKBP1, MAZ, MCM3AP, MGRN1, MICAL3, MINK1, MLLT6, MPRIP, MTA1,
MTCL2, MYBBP1A, NACC1, NCOR2, NEURL4, NFIC, NISCH, NOP9, NPIPA1, NPLOC4, NR2C2, NSD1, NSD2, NUMA1, NUP205, NUP210, PBX2, PCNT, PCNX3, PHF12, PHRF1, PI4KA, PIEZO1, PKD1, PKD1P1,
PKD1P6, PLCG1, POLR2A, POM121, PPP1R12C, PPP6R1, PRKDC, PRPF19, PRPF8, PRR12, PRRC2A, PRRC2B, PTBP1, PTPN23, RAI1, RANGAP1, REXO1, RP11-1212A22.1, RP11-958N24.1, RPTOR, SAMD4B, SBF1, SCAF1, SCRIB, SEC16A,
SETD1A, SETD1B, SF1, SGSM2, SH3GLB2, SIN3B, SKI, SMG1, SMG5, SMPD4, SNRNP200, SNRNP70, SPTAN1, SRCAP, SREBF2, SRRM2, STRN4, SUGP2, SUPT5H, SUPT6H, SYMPK, SYNGAP1, TAF15, TAF1C, TAOK2,
TBC1D9B, TBCD, TCF20, TMEM259, TNK2, TNPO2, TNRC18, TRAPPC10, TRIM28, TRRAP, TUBGCP6, U2AF2, UBR4, UBTF, ULK1, UPF1, URB1, USP19, WASH5P, WDR90, WNK1, ZC3H7B, ZMIZ2, ZNF592, ZSWIM8
